Organism: Xenopus laevis
Source: Alliance of Genome Resources disease annotations
Evidence codes: IEA electronic annotation

Associated genes (2):
- pax6.L (paired box 6 L homeolog): implicated via orthology, IEA based on PAX6 (Hsa)
- pax6.S (paired box 6 S homeolog): implicated via orthology, IEA based on PAX6 (Hsa)

Disease: bilateral optic nerve hypoplasia
An optic nerve disease characterized by isolated optic nerve hypoplasia or aplasia that has material basis in heterozygous mutation in the PAX6 gene on chromosome 11p13.
Identifier: DOID:0111531
Synonyms: familial bilateral optic nerve hypoplasia; ISOLATED OPTIC NERVE HYPOPLASIA; isolated optic nerve hypoplasia/aplasia; ONH
Parent terms: is a autosomal dominant disease; is a septooptic dysplasia; is a optic nerve disease
